GO term: RNA polymerase core enzyme binding
Species: Nakaseomyces glabratus CBS 138
Database: Gene Ontology annotations
Description: Binding to an RNA polymerase core enzyme, containing a specific subunit composition defined as the core enzyme.
Identifier: GO:0043175
Parent terms: is a RNA polymerase binding
Child terms with annotated genes: RNA polymerase II complex binding (4)
Aspect: molecular function
Evidence codes: IEA electronic annotation

Genes annotated directly (1):
- CAGL0I06875g: enables, IEA

Further genes annotated to more specific terms (4):
CAGL0G00418g, CAGL0H01221g, CAGL0I09570g, CAGL0J07810g
